Organism: Homo sapiens
Source: miEAA, NPInter mature

microRNAs (13):
- hsa-miR-106a-3p
- hsa-miR-10b-3p
- hsa-miR-1200
- hsa-miR-155-3p
- hsa-miR-193b-3p
- hsa-miR-3160-3p
- hsa-miR-324-3p
- hsa-miR-335-3p
- hsa-miR-493-3p
- hsa-miR-544b
- hsa-miR-551a
- hsa-miR-570-3p
- hsa-miR-647

microRNA set: PUS1
